Gene set: RNA transport (GO:0050658)
Species: Caenorhabditis elegans
Database: WormEnrichr library GO Biological Process 2018
Set type: genes annotated to a Gene Ontology biological process

Genes (13):
sid-2, npp-15, npp-8, npp-4, sid-5, npp-10, npp-11, cdl-1, rae-1, sid-1, nrde-3, npp-14, npp-7
